# acyl carrier activity

Organism: Drosophila melanogaster
Source: Gene Ontology annotations
Aspect: molecular function
Evidence codes: IBA biological aspect of ancestor

Binding an acyl group and presenting it for processing or offloading to a cognate enzyme. Covalently binds the acyl group via a phosphopantetheine prosthetic group and mediates protein-protein interactions with the enzyme conferring specificity. The acyl carrier protein (ACP) presents substrates to enzymes involved in fatty acid biosynthesis or in polyketide secondary metabolite biosynthesis.

Genes annotated directly (1):
- ND-ACP (NADH dehydrogenase (ubiquinone) acyl carrier protein): enables, IBA

Identifier: GO:0000036
Synonyms: ACP phosphopantetheine attachment site binding involved in fatty acid biosynthetic process
Parent terms: is a ACP phosphopantetheine attachment site binding; is a phosphopantetheine-dependent carrier activity
